Relations of Homo sapiens TONSL in MSigDB transcription factor motif sets, through Pathway Commons

TONSL has its expression controlled by LEF1; REPIN1; TFAP4.